Organism: Mus musculus
Source: MSigDB 2026.2.Mm, Mammalian Phenotype Ontology

Members (17):
- Cdh23 (cadherin related 23 (otocadherin))
- Clrn1 (clarin 1)
- Slc44a2 (solute carrier family 44, member 2)
- Slc7a14 (solute carrier family 7 (cationic amino acid transporter, y+ system), member 14)
- Kcne1 (potassium voltage-gated channel, Isk-related subfamily, member 1)
- Six1 (sine oculis-related homeobox 1)
- Col11a1 (collagen, type XI, alpha 1)
- Tmem43 (transmembrane protein 43)
- Map3k1 (mitogen-activated protein kinase kinase kinase 1)
- Tmprss3 (transmembrane protease, serine 3)
- Igf1r (insulin-like growth factor I receptor)
- Pou4f3 (POU domain, class 4, transcription factor 3)
- Srrm4 (serine/arginine repetitive matrix 4)
- Slc12a2 (solute carrier family 12, member 2)
- Hr (Hr, lysine demethylase and nuclear receptor corepressor)
- Cdkn2d (cyclin dependent kinase inhibitor 2D)
- Slc17a8 (solute carrier family 17 (sodium-dependent inorganic phosphate cotransporter), member 8)

Set: MP_DECREASED_COCHLEAR_INNER_HAIR_CELL_NUMBER
decreased number (or less than the expected single row) of the flask-shaped inner hair sensory cells of the organ of Corti
Exact source: MP:0004396
